Phenotype: normal chromatin binding
Species: Schizosaccharomyces pombe
Database: PomBase single-locus phenotype annotations
Description: A molecular function phenotype in which occurrence of chromatin binding by a gene product (usually a protein) in a mutant is normal (i.e. indistinguishable from wild type).
Identifier: FYPO:0003086
Parent terms: is a normal molecular function; is a binding phenotype
Child terms with annotated genes: normal chromatin binding at mating-type region replication fork barrier (2); normal chromatin binding during recovery from nitrogen starvation (1); normal chromatin binding at replication origin (3); normal chromatin binding at centromere central core (2); normal chromatin binding at centromere outer repeat (2); normal chromatin binding at promoter element during glucose starvation (1)

Genes whose perturbation gives this phenotype (9):
- cdc20 (DNA polymerase epsilon catalytic subunit Cdc20): cdc20-ts (unknown, Not assayed or wild type, Western blot assay) PMID:11313455
- cdk9 (P-TEFb-associated cyclin-dependent protein kinase Cdk9): cdk9-T120G (amino_acid_mutation, Not assayed or wild type, Chromatin immunoprecipitation experiment) PMID:29899453
- dis2 (type 1 serine/threonine-protein phosphatase catalytic subunit Dis2): dis2-11 (amino_acid_mutation, Not assayed or wild type, Other) PMID:29899453
- lem2 (LEM domain nuclear inner membrane protein Heh1/Lem2): lem2delta (deletion, Chromatin immunoprecipitation experiment) PMID:26744419
- lsk1 (P-TEFb-associated cyclin-dependent protein kinase Lsk1): lsk1-F353G (amino_acid_mutation, Not assayed or wild type, Co-immunoprecipitation experiment) PMID:29899453
- mcm4 (MCM DNA helicase complex subunit Mcm4): mcm4delta828-911 (partial_amino_acid_deletion, Not assayed or wild type, Chromatin immunoprecipitation experiment) PMID:18753627
- mcs6 (transcription factor TFIIH associated cyclin-dependent protein kinase Mcs6): mcs6-as5 (amino_acid_mutation, Not assayed or wild type, Co-immunoprecipitation experiment) PMID:29899453
- pol1 (DNA-directed DNA polymerase alpha catalytic subunit POL1): pol1-ts13 (partial_amino_acid_deletion, Not assayed or wild type, Western blot assay) PMID:11313455
- rad17 (RFC-like checkpoint protein Rad17): rad17delta (deletion, Western blot assay) PMID:11313455

Further genes annotated to more specific terms (9):
- mit1 (SHREC complex ATP-dependent chromatin remodeller Mit1)
- lid2 (Lid2 complex histone demethylase subunit Lid2)
- tas3 (RITS complex subunit 3)
- clr4 (histone lysine H3-K9 methyltransferase (Suv39) Clr4)
- rst2 (DNA-binding transcription factor, glucose starvation sensing, Rst2)
- mcm5 (MCM DNA helicase complex subunit Mcm5)
- sep1 (DNA-binding forkhead transcription factor Sep1)
- swi1 (replication fork protection complex subunit Swi1)
- cdc45 (DNA replication pre-initiation complex subunit Cdc45)
